# Acral lentiginous melanoma

Organism: Homo sapiens
Source: Enrichr library Rare Diseases GeneRIF Gene Lists
Set type: genes associated with a disease
Resource: https://www.ncbi.nlm.nih.gov/gene/about-generif

Genes (22):
HMGA2, MET, SF3B1, CDKN2A, KIDINS220, NQO1, POMC, STAT3, PTGS2, RET, BRAF, KIT, TERT, PRKCA, PLD1, PTEN, CSPG4, ROS1, IGF2BP3, MC1R, NRAS, POSTN
